Disease: Prostate Cancer, Hereditary, 2
Species: Rattus norvegicus
Database: Rat Genome Database disease ontology annotations
Identifier: DOID:9002356
Synonyms: HPC2
Parent terms: is a Familial Prostate Cancer
Evidence codes: ISO sequence orthology

Genes annotated directly (1):
- Elac2 (elaC ribonuclease Z 2): ISO from OMIM; ISO from ClinVar PMID:11254448
